Organism: Mus musculus
Source: miEAA, GO Annotations indirect mature

microRNAs (14):
- mmu-miR-297a-5p
- mmu-miR-466l-5p
- mmu-miR-466p-5p
- mmu-miR-466d-5p
- mmu-miR-1187
- mmu-miR-881-3p
- mmu-miR-297c-5p
- mmu-miR-1198-5p
- mmu-miR-466e-5p
- mmu-miR-511-3p
- mmu-miR-297b-5p
- mmu-miR-466a-5p
- mmu-miR-466k
- mmu-miR-466i-5p

microRNA set: resolution of mitotic recombination intermediates (GO:0071140)
